Gene list: gtpase-activating-proteins
Species: Homo sapiens
Database: Harmonizome dataset Phosphosite Textmining Biological Term Annotations
Set type: biological term
Association: protein-biological term associations by occurrence of biological term in abstracts of publications describing phosphosite on protein
Measurement: association by text-mining

Genes (103):
ACACA, ACAP1, ACP1, ADD1, AGAP2, AKT1, AQP9, ARAP1, ARAP3, ARHGAP22, ARHGAP24, ARHGAP31, ARHGAP33, ARHGAP35, ARHGAP5, ASAP1, ASAP3, AURKA, BCAR1, BRAF, CCKBR, CHN2, CRK, CYTH2, DAB2,
DLC1, DNM1L, DOCK7, DOK1, DOK2, EFNB2, EGFR, EPHA2, EPHA8, EPHB3, EXOC4, FGFR1, FOXO1, FYN, G3BP1, GAB1, GIT1, GIT2, GNAZ, GSK3A, GSK3B, GYS1, IQGAP2, IRS1, KDELR1,
KIF23, LCK, MAGI1, MAP2K1, MAP2K2, MAPK1, MAPK3, MRTFA, MYL12B, NDEL1, NOP58, NTRK1, PACSIN1, PDGFRB, PLCG1, PLXNB1, PPP1R12A, PRKAA1, PRKAA2, PTK2, PTK2B, PXN, RACGAP1, RAF1, RALA,
RALBP1, RALGAPA2, RANGAP1, RAP1GAP, RAP1GAP2, RASA1, RET, RGS16, RGS18, RGS19, RGS3, RGS5, RHOA, RND3, RPS6, RPS6KB1, RRAS, SGK1, SIPA1L1, SRC, STAT3, STMN1, SYN1, SYNGAP1, TBC1D1,
TBC1D4, TSC2, VAV1
